# SORAFENIB TOSYLATE

Organism: Homo sapiens
Source: Harmonizome dataset DGIdb Drug Targets 2026
Set type: drug
Association: protein-drug associations by data aggregation and curation
Measurement: association by data aggregation

Genes (16):
- NTSR1 (neurotensin receptor 1)
- MC4R (melanocortin 4 receptor)
- RAF1 (Raf-1 proto-oncogene, serine/threonine kinase)
- PAX8 (paired box 8)
- RET (ret proto-oncogene)
- FLT4 (fms related receptor tyrosine kinase 4)
- FLT1 (fms related receptor tyrosine kinase 1)
- PDGFRB (platelet derived growth factor receptor beta)
- KIT (KIT proto-oncogene, receptor tyrosine kinase)
- KDR (kinase insert domain receptor)
- BRAF (B-Raf proto-oncogene, serine/threonine kinase)
- FLT3 (fms related receptor tyrosine kinase 3)
- ATXN2 (ataxin 2)
- GMNN (geminin DNA replication inhibitor)
- NFE2L2 (NFE2 like bZIP transcription factor 2)
- AR (androgen receptor)

Link: https://dgidb.org/results?searchType=drug&searchTerms=SORAFENIB TOSYLATE
